Senior-Loken syndrome 1
Danio rerio, Alliance of Genome Resources disease annotations

A Senior-Loken syndrome that has material basis in homozygous mutation in the NPHP1 gene on chromosome 2q13.

Identifier: DOID:0061277
Synonyms: SLSN1
Parent terms: is a Senior-Loken syndrome
Evidence codes: IEA electronic annotation

Associated genes (1):
- nphp1 (nephronophthisis 1): implicated via orthology, IEA based on NPHP1 (Hsa)
